Organism: Xenopus tropicalis
Source: Gene Ontology annotations
Aspect: biological process
Evidence codes: IBA biological aspect of ancestor

Genes annotated directly (2):
- abhd2 (abhydrolase domain containing 2): involved in, IBA
- ropn1l (rhophilin associated tail protein 1-like): involved in, IBA

GO term: sperm capacitation
A process required for sperm to reach fertilization competence. Sperm undergo an incompletely understood series of morphological and molecular maturational processes, termed capacitation, involving, among other processes, protein tyrosine phosphorylation and increased intracellular calcium.
Identifier: GO:0048240
Parent terms: is a developmental process involved in reproduction; is a cellular process involved in reproduction in multicellular organism; is a cell maturation; part of spermatid development
